Organism: Drosophila melanogaster
Source: Gene Ontology annotations
Aspect: biological process
Evidence codes: IMP mutant phenotype

Genes annotated directly (1):
- trh (trachealess): involved in, IMP PMID:8557189

Further genes annotated to more specific terms (9):
ct, kkv, knk, Kr, Mmp1, Mmp2, mmy, robo1, wg

GO term: epithelial tube formation
The developmental process pertaining to the initial formation of an epithelial tube.
Identifier: GO:0072175
Parent terms: is a tube formation; part of epithelial tube morphogenesis
Child terms with annotated genes: embryonic epithelial tube formation (6); Malpighian tubule bud morphogenesis (3)
